Organism: Drosophila melanogaster
Source: FlyEnrichr library GO Biological Process GeneRIF Predicted zscore
Set type: genes predicted for the term from their co-expression with genes already linked to it

Genes (81):
mnb, fz, stx, SuUR, EcR, chn, msl-1, numb, CtBP, pcs, rno, RhoGAPp190, hang, slpr, E(bx), Duox, Pc, Jarid2, skd, Kdm5, zld, lola, ago, Top1, sdk,
DCP2, Utx, Nost, gwl, crb, Set8, Ptp69D, Sxl, G9a, CycE, Atg17, Mad, ck, dco, jvl, ovo, Chd1, Gug, wisp, E23, raptor, psq, ssp2, ADD1, chm,
mahe, dlp, Mrtf, cno, Ubr3, rdx, SoYb, kis, ed, AGO1, PlexA, Sfmbt, tor, elg1, Tl, jing, wde, Drep2, smg, retn, mbt, chif, Cbl, klar, rt,
hb, cal1, for, CycA, Fs(2)Ket, otu

Set: vitellogenesis (GO:0007296)
